GO0007379 segment specification
Homo sapiens, miEAA, miRWalk GO mature

microRNAs (22):
- hsa-let-7g-5p
- hsa-miR-106b-3p
- hsa-miR-124-3p
- hsa-miR-128-3p
- hsa-miR-130a-3p
- hsa-miR-135b-5p
- hsa-miR-155-5p
- hsa-miR-15a-5p
- hsa-miR-15b-5p
- hsa-miR-16-5p
- hsa-miR-194-5p
- hsa-miR-200b-3p
- hsa-miR-200c-3p
- hsa-miR-218-5p
- hsa-miR-221-3p
- hsa-miR-27a-3p
- hsa-miR-302b-3p
- hsa-miR-324-3p
- hsa-miR-335-5p
- hsa-miR-33a-5p
- hsa-miR-484
- hsa-miR-708-5p
